Transcription factor: CAMTA2 (calmodulin binding transcription activator 2)
Species: Homo sapiens
Database: ChEA3 tissue library, adipose
Content: genes co-expressed with the factor in samples of this tissue

Co-expressed genes (300):
ZMIZ2, ATN1, RIPOR1, ATXN2L, MBD6, SYVN1, ARHGEF1, WDTC1, MED15, PDE4A, TSC2, PITPNM2, MEF2D, TCF7L1, GGA3, CNOT3, EHD2, ARHGAP33, NPIPA1, FHIP2B, TBC1D17, ZNF316, ARHGAP1, PELP1, LENG8,
PACS1, ZNF213, FBRS, DNM2, LRCH4, BAHCC1, CIZ1, CSNK1D, BICRA, MINK1, ATF6B, CHERP, KCTD13, HNRNPUL1, OTUD5, SETD1A, SORBS3, CRTC2, PML, SH2B1, FOXP4, LIMS2, GIT1, PXN, ZNF362,
PTPN23, LTBP3, PRR12, IFFO1, DGCR8, SSBP3, MTA1, GIGYF1, PHF2, MLXIP, RNF44, SP2, MNT, PPIL2, DENND6B, SRRT, CROCC, UBA1, SGSH, POLR2A, RUSC1, HDAC7, PRKD2, NRBP2, DLGAP4,
INPP5E, DAB2IP, TAF1C, CLK2, SIN3B, CTIF, RERE, SF1, DVL3, TNK2, SNRNP70, CPSF1, TNS2, PRR14, MLLT1, PEAR1, TBKBP1, RAB11B, DAGLA, CRTC1, ARHGEF17, ZDHHC8, AC138969.4, NPEPL1, RELA,
SOX13, NUCB1, INF2, DCAF15, CRAMP1, ZNF865, TRIM8, LAMB2, TEPSIN, TRIP10, KMT2B, YJEFN3, PLCG1, TMEM184B, ULK1, SYNGAP1, MLLT6, CBFA2T3, MAPK8IP3, JAG2, FBRSL1, HDAC10, RANBP3, SETD1B, ABCA2,
BAG6, LZTS2, NLGN2, SH3GLB2, LRP5, SMTN, ABR, DENND4B, C2CD2L, FLYWCH1, ZNF276, TMEM8B, MZF1, RP11-274B21.3, MAP3K11, CDK11B, CDK11A, EML3, GNAI2, RAPGEF1, NCK2, POM121, NFIX, MYO15B, YPEL3,
ARAF, CRIP2, INPPL1, SKI, LZTR1, MED25, ADCY4, MAP3K6, CDC42BPB, TAOK2, FGFR1, PLXND1, GABBR1, MDC1, ACTN4, RP11-1212A22.4, WBP2, EXD3, EHMT2, RHOT2, PKN3, TNFRSF14, NISCH, CCDC120, CLASRP,
ZBTB7A, CSNK1E, ZMIZ1, ENG, EHBP1L1, NCOR2, MED22, CDK10, AC255361.1, BCL9L, ANKRD11, TBCD, SRRM2, EPN1, BCAM, PRRC2A, UCKL1, GDI1, ERF, TUBGCP6, CNOT12, SAFB2, PACS2, NSUN5P1, CDC42EP1,
TBC1D9B, HECTD3, PCGF2, PKD1P6, SH2D3C, PNPLA7, RAB3IL1, VPS52, TMEM259, CLCN7, CHRD, RNPEPL1, TIE1, CXXC1, EPN2, MED12, MAML1, RFX1, GAK, TYK2, INO80E, GRK2, ADGRA2, ADGRG1, ZSWIM8,
PIAS3, ARHGDIA, POM121C, RAPGEFL1, AP1G2, SLC12A4, AEBP1, NPDC1, ZNF76, WWC3, SELENON, PBX2, ECE1, MBD1, WWP2, LMF2, TNPO2, DOCK6, TMEM255B, KDM2A, CIC, ENGASE, SHKBP1, NXF1, TMEM94,
STARD3, MAPK3, POU6F1, CCDC97, PLEKHG5, FAM193B, IRF3, JUP, DGKZ, RP11-274B21.4, RGS11, RHPN1, MAP4, MRTFA, SCNN1D, ZNF384, KIF1C, TPP1, NDST2, AKAP17A, MED24, PER1, GALNT16, RAD9A, SAFB,
NEIL1, ARHGAP17, NFIC, CDH24, MYO1C, PPP1R13B, MYH14, ZNF703, PNPLA2, GRAMD1A, ZBTB46, HSPG2, SLC26A10P, ATP13A2, NDOR1, MLXIPL, SCARF1, POLM, PPP1R12C, TESK1, RASA4B, ROBO4, SF3A2, JMJD7-PLA2G4B, IQSEC2
